GO0005546 phosphatidylinositol 4 5 bisphosphate binding
Homo sapiens, miEAA, miRWalk GO mature

microRNAs (44):
- hsa-miR-7-5p
- hsa-miR-769-3p
- hsa-miR-92a-3p
- hsa-miR-182-5p
- hsa-miR-124-3p
- hsa-miR-766-3p
- hsa-miR-185-5p
- hsa-miR-122-5p
- hsa-miR-148b-3p
- hsa-miR-30a-5p
- hsa-miR-93-5p
- hsa-miR-148a-3p
- hsa-miR-130b-3p
- hsa-miR-483-3p
- hsa-miR-106a-5p
- hsa-miR-941
- hsa-miR-30d-5p
- hsa-miR-19b-3p
- hsa-miR-222-3p
- hsa-miR-30c-5p
- hsa-miR-16-5p
- hsa-miR-181d-5p
- hsa-miR-760
- hsa-miR-1-3p
- hsa-miR-92b-3p
- hsa-miR-29c-3p
- hsa-miR-93-3p
- hsa-miR-615-3p
- hsa-miR-9-5p
- hsa-miR-126-3p
- hsa-miR-26b-5p
- hsa-miR-423-5p
- hsa-miR-100-5p
- hsa-miR-99b-3p
- hsa-miR-484
- hsa-miR-145-5p
- hsa-miR-21-5p
- hsa-miR-155-5p
- hsa-let-7b-5p
- hsa-miR-744-5p
- hsa-miR-378a-5p
- hsa-miR-125b-5p
- hsa-miR-335-5p
- hsa-miR-193b-3p
